# gga-miR-1782

Organism: Gallus gallus
Source: miRDB v6.0
Method: targets predicted by MirTarget, scored from 50 to 100; a score above 80 is most likely real

Predicted targets, score 80 to 90 (104):
- TBC1D15 (TBC1 domain family member 15)
- SERPINB12 (serpin family B member 12)
- DROSHA (drosha ribonuclease III)
- DCLK1 (doublecortin like kinase 1)
- GK5 (glycerol kinase 5 (putative))
- AFG3L2 (AFG3 like matrix AAA peptidase subunit 2)
- AURKB (aurora kinase B)
- NAALADL2 (N-acetylated alpha-linked acidic dipeptidase like 2)
- E2F5 (E2F transcription factor 5)
- OGFRL1 (opioid growth factor receptor like 1)
- EAF1 (ELL associated factor 1)
- RLF (rearranged L-myc fusion)
- B9D1 (B9 domain containing 1)
- BTNL13 (butyrophilin like 13)
- COL19A1 (collagen type XIX alpha 1 chain)
- GFPT1 (glutamine--fructose-6-phosphate transaminase 1)
- TMEM156 (transmembrane protein 156)
- CHSY3 (chondroitin sulfate synthase 3)
- AFTPH (aftiphilin)
- SNRPD3 (small nuclear ribonucleoprotein D3 polypeptide)
- TNS3 (tensin 3)
- BCL10 (BCL10 immune signaling adaptor)
- ZBED1 (zinc finger BED-type containing 1)
- SMC5 (structural maintenance of chromosomes 5)
- SOCS6 (suppressor of cytokine signaling 6)
- MBIP (MAP3K12 binding inhibitory protein 1)
- METTL21EP (methyltransferase like 21E, pseudogene)
- SRSF6 (serine and arginine rich splicing factor 6)
- TET2 (tet methylcytosine dioxygenase 2)
- CRCP (CGRP receptor component)
- DIP2A (disco interacting protein 2 homolog A)
- SLC12A7 (solute carrier family 12 member 7)
- PCDH17 (protocadherin 17)
- APBA2 (amyloid beta precursor protein binding family A member 2)
- ADAL (adenosine deaminase like)
- SYT10 (synaptotagmin 10)
- TNC (tenascin C)
- PPP4R4 (protein phosphatase 4 regulatory subunit 4)
- ANKMY2 (ankyrin repeat and MYND domain containing 2)
- MAPK11 (mitogen-activated protein kinase 11)
- SUSD4 (sushi domain containing 4)
- TRH (thyrotropin releasing hormone)
- UPF1 (UPF1, RNA helicase and ATPase)
- ZCCHC2 (zinc finger CCHC-type containing 2)
- CCSER1 (coiled-coil serine rich protein 1)
- C1D (C1D nuclear receptor corepressor)
- FAM149A (family with sequence similarity 149 member A)
- MIGA2 (mitoguardin 2)
- ADGRB1 (adhesion G protein-coupled receptor B1)
- CSGALNACT2 (chondroitin sulfate N-acetylgalactosaminyltransferase 2)
- TIMP4 (TIMP metallopeptidase inhibitor 4)
- PPP1R19L (protein phosphatase 1 regulatory subunit 9 like)
- AHCTF1 (AT-hook containing transcription factor 1)
- RAB11FIP2 (RAB11 family interacting protein 2)
- AGGF1 (angiogenic factor with G-patch and FHA domains 1)
- ADAMTS18 (ADAM metallopeptidase with thrombospondin type 1 motif 18)
- CNTLN (centlein, centrosomal protein)
- KLF6 (Kruppel like factor 6)
- STRN (striatin)
- RP2 (RP2 activator of ARL3 GTPase)
- GRID1 (glutamate ionotropic receptor delta type subunit 1)
- TEX30 (testis expressed 30)
- DLG2 (discs large MAGUK scaffold protein 2)
- ACER3 (alkaline ceramidase 3)
- NUAK1 (NUAK family kinase 1)
- LEUTX (leucine twenty homeobox)
- CDK8 (cyclin dependent kinase 8)
- MBNL1 (muscleblind like splicing regulator 1)
- FGF13 (fibroblast growth factor 13)
- ATP11C (ATPase phospholipid transporting 11C)
- TMEM173 (transmembrane protein 173)
- PTPRR (protein tyrosine phosphatase, receptor type R)
- NUP50 (nucleoporin 50)
- RAB12 (RAB12, member RAS oncogene family)
- DLC1 (DLC1 Rho GTPase activating protein)
- SLC25A20 (solute carrier family 25 member 20)
- MYO1E (myosin IE)
- CAPSL (calcyphosine like)
- MAIP1 (matrix AAA peptidase interacting protein 1)
- JADE2 (jade family PHD finger 2)
- GRK3 (G protein-coupled receptor kinase 3)
- C12orf75 (chromosome 12 open reading frame 75)
- LRRC49 (leucine rich repeat containing 49)
- CCDC59 (coiled-coil domain containing 59)
- YME1L1 (YME1 like 1 ATPase)
- TBCCD1 (TBCC domain containing 1)
- CAMSAP1 (calmodulin regulated spectrin associated protein 1)
- PACSIN2 (protein kinase C and casein kinase substrate in neurons 2)
- RAP1A (RAP1A, member of RAS oncogene family)
- LUZP2 (leucine zipper protein 2)
- KYNU (kynureninase)
- TRIM2 (tripartite motif containing 2)
- PICALM (phosphatidylinositol binding clathrin assembly protein)
- CDH11 (cadherin 11)
- TIAL1 (TIA1 cytotoxic granule associated RNA binding protein like 1)
- CEP128 (centrosomal protein 128)
- DENND4C (DENN domain containing 4C)
- BAG5 (BAG cochaperone 5)
- MBOAT2 (membrane bound O-acyltransferase domain containing 2)
- B4GALT5 (beta-1,4-galactosyltransferase 5)
- SLC4A10 (solute carrier family 4 member 10)
- CDH9 (cadherin 9)
- DLL1 (delta like canonical Notch ligand 1)
- SORCS3 (sortilin related VPS10 domain containing receptor 3)

Predicted targets, score 90 to 100 (41):
ADD3 ADRA1A ARMC8 BHLHE40 CPSF6 CTTNBP2NL DTNBP1 ELAVL4 EPB41 FAM222B FNIP2 GSKIP INO80D JPH3 KCNK2 KLHL11 KLHL2 KPNA4 L3MBTL3 LHX9 LIMO1 MICU3 NAA35 NAA50 NEXMIF
OLIG3 OSBPL10 PROX1 PTPRM SLC1A3 SLC35F3 SLC37A3 SMURF2 SS18 TMEM170B TMEM47 TRIM37 UBR3 USP7 ZBTB10 ZDHHC15

Transcript models since retired from RefSeq, score 80 or more (116):
XM_015275148, XM_015276826, XM_015297629, XM_015281453, XM_004940072, XM_015293116, XM_004949282, XM_015279343, XM_015293042, XM_015282211, XM_015275494, XM_015275967, XM_015288520, XM_015293524, XM_015283224, XM_015276224, XM_015284135, XM_004949600, XM_015293525, XM_015287456, XM_015297619, XM_015284534, XM_004938814, XM_004949281, XM_015297616,
XM_015285671, XM_015297611, XM_004940450, XM_015290952, XM_015293052, XM_015297632, XM_015279350, XM_015275147, XM_015283223, XM_015297618, NM_001030913, XM_015277514, XM_015297620, XM_015285569, XM_015288982, XM_015284132, XM_015293054, XM_015290950, XM_015275149, XM_015280448, XM_015287339, XM_015284806, XM_015282429, XM_015293053, XM_015297608,
XM_015296867, XM_015297626, XM_004935200, XM_004949280, XM_015282196, XM_004949285, XM_015297610, XM_015297615, XM_419098, XM_015300112, XM_015297625, XM_416948, XM_015280446, XM_015284136, XM_004949286, XM_015280450, XM_015297624, XM_015297627, XM_015281452, XM_004935199, XM_015293523, XM_015293528, XM_015280444, XM_015283736, XM_015275146,
XM_015297609, XM_015281451, XM_015279396, XM_015280196, XM_015284133, XM_015284134, XM_015280443, XM_015297634, XM_015283221, XM_004946522, XM_015283457, XM_004938815, XM_015279361, XM_015288709, XM_015290948, XM_015283456, XM_001233410, XM_015283225, XM_015283226, XM_015291327, XM_015283498, XM_015276562, XM_015280445, XM_015297614, XM_015297612,
XM_015297613, XM_015293527, XM_004946521, XM_015283228, XM_015279340, XM_015293530, XM_015283222, XM_015297630, XM_001231540, XM_015297633, XM_004938445, XM_015277515, XM_004949283, XM_015280708, XM_015286157, XM_015281230
